TMEM56
Homo sapiens, Enrichr library BioPlex 2017

Set type: proteins that physically interact with the named protein or belong to its complex
Resource: http://bioplex.hms.harvard.edu/

Genes (11):
- C3AR1 (complement C3a receptor 1)
- DPEP1 (dipeptidase 1)
- GPR21 (G protein-coupled receptor 21)
- GPR52 (G protein-coupled receptor 52)
- KDELR3 (KDEL endoplasmic reticulum protein retention receptor 3)
- POMK (protein O-mannose kinase)
- SLC22A16 (solute carrier family 22 member 16)
- SLC22A9 (solute carrier family 22 member 9)
- TPCN2 (two pore segment channel 2)
- UPK1A (uroplakin 1A)
- YIPF3 (Yip1 domain family member 3)
